# MHC class II deficiency

Organism: Mus musculus
Source: Rat Genome Database disease ontology annotations
Evidence codes: IAGP association of genotype and phenotype; ISO sequence orthology

A severe combined immunodeficiency that is characterized by deficiency of MHC class II molecules that causes lack of immune protection against bacteria, viruses, and fungi and thus causes early death in childhood, and has material basis in autosomal recessive inheritance of mutation in the CIITA, RFX5, RFXANK, and RFXAP genes.

Genes annotated directly (4):
- Rfx5 (regulatory factor X, 5 (influences HLA class II expression)): ISO from ClinVar PMID:10079298
- Rfxank (regulatory factor X-associated ankyrin-containing protein): ISO from ClinVar PMID:10803838
- Rfxap (regulatory factor X-associated protein): ISO from ClinVar PMID:12498778
- Ciita (class II transactivator): IAGP from MouseDO; ISO from ClinVar PMID:11704716; ISO from ClinVar PMID:11862382; 1 more | severity, ISO PMID:11466404

Further genes annotated to more specific terms (2):
- Aldh4a1 (aldehyde dehydrogenase 4 family, member A1)
- Pibf1 (progesterone immunomodulatory binding factor 1)

Identifier: DOID:5812
Synonyms: BLS
Parent terms: is a severe combined immunodeficiency
Child terms with annotated genes: MHC CLASS II DEFICIENCY 4 (1); MHC CLASS II DEFICIENCY 3 (2); MHC CLASS II DEFICIENCY 2 (1); MHC CLASS II DEFICIENCY 1 (6); MHC CLASS II DEFICIENCY 5 (1)
